EZM0414
Homo sapiens, Probes & Drugs

Targets (5):
- CYP2C8 (cytochrome P450 family 2 subfamily C member 8): biochemical pActivity 5.32
- DRD2 (dopamine receptor D2): biochemical pActivity 4.89
- HTR1B (5-hydroxytryptamine receptor 1B): biochemical pActivity 5.5
- NSD2 (nuclear receptor binding SET domain protein 2): biochemical pActivity 7.75
- SETD2 (SET domain containing 2, histone lysine methyltransferase): biochemical pActivity 7.75; cellular pActivity 7.51
